Organism: Homo sapiens
Source: Harmonizome dataset GeneRIF Biological Term Annotations
Set type: biological term
Association: gene-biological term associations from literature-supported statements describing functions of genes
Measurement: association by literature curation

Genes (17):
JUN CCND1 MIR140 PPP3CB NFATC4 TGFB1 FOXP1 CASP3 PPP3R1 PARP1 TNFRSF1A RPS6KA3 ESR1 SMAD3 CASP10 TNF PTGS2

Set: nfat3
